Organism: Canis lupus familiaris
Source: Gene Ontology annotations
Aspect: biological process
Evidence codes: IBA biological aspect of ancestor; IEA electronic annotation

Genes annotated directly (1):
- CSK (C-terminal Src kinase): involved in, IBA

Genes annotated directly: involved in, IBA; IEA (19):
CDH1, CDH10, CDH11, CDH12, CDH13, CDH18, CDH19, CDH2, CDH20, CDH22, CDH24, CDH26, CDH4, CDH5, CDH7, CDH8, CDH9, CDHR1, LOC489647

Genes annotated directly: involved in, IEA (9):
- ADAM10 (ADAM metallopeptidase domain 10)
- CDH15 (cadherin 15)
- CDH16 (cadherin 16)
- CDH17 (cadherin 17)
- CDH3 (cadherin 3)
- CDH6 (cadherin 6)
- EPHA4 (EPH receptor A4)
- FAT4 (FAT atypical cadherin 4)
- PLEC (plectin)

Further genes annotated to more specific terms (12):
- AFDN
- CAMSAP3 (calmodulin regulated spectrin associated protein family member 3)
- CTNNB1 (catenin beta 1)
- DSG3 (desmoglein 3)
- FERMT2 (FERM domain containing kindlin 2)
- INAVA (innate immunity activator)
- JAM3 (junctional adhesion molecule 3)
- MTSS1 (MTSS I-BAR domain containing 1)
- PLEKHA7 (pleckstrin homology domain containing A7)
- SMAD7 (SMAD family member 7)
- TBCD (tubulin folding cofactor D)
- VCL (vinculin)

GO term: adherens junction organization
A process that is carried out at the cellular level which results in the assembly, arrangement of constituent parts, or disassembly of an adherens junction. An adherens junction is a cell-cell junction composed of the epithelial cadherin-catenin complex at which the cytoplasmic face of the plasma membrane is attached to actin filaments.
Identifier: GO:0034332
Synonyms: adherens junction organisation
Parent terms: is a cell-cell junction organization
Child terms with annotated genes: adherens junction assembly (6); adherens junction maintenance (6)
